Organism: Schizosaccharomyces pombe
Source: Gene Ontology annotations
Aspect: biological process
Evidence codes: IBA biological aspect of ancestor

Genes annotated directly: involved in, IBA (5):
- exg1
- exg3
- crr1 (glycosyl hydrolase family Crr1)
- SPOM_SPBC1683.04 (glycosyl hydrolase family 3)
- exg2

Further genes annotated to more specific terms (7):
- atg12 (autophagy-associated ubiquitin-like modifier Atg12)
- atg1801 (WD repeat-containing protein Atg1801)
- atg1802 (phosphatidylinositol-3,5-bisphosphate binding protein Atg1802)
- atg1803 (WD repeat-containing protein Atg1803)
- atg2 (autophagy-associated protein Atg2)
- atg3 (autophagy-associated protein Atg3)
- meu17 (glucan-alpha-1,4-glucosidase)

GO term: glucan catabolic process
The chemical reactions and pathways resulting in the breakdown of glucans, polysaccharides consisting only of glucose residues.
Identifier: GO:0009251
Synonyms: glucan breakdown; glucan catabolism; glucan degradation
Parent terms: is a polysaccharide catabolic process; is a glucan metabolic process
Child terms with annotated genes: glycogen catabolic process (7)
